# TMF1 (TATA element modulatory factor 1)

Organism: Homo sapiens
Source: ChEA3 tissue library, breast
Content: genes co-expressed with the factor in samples of this tissue

Co-expressed genes (300):
RB1CC1, GCC2, ZNF644, TRIP11, SCAF11, CHD1, GOLGB1, BDP1, CEP350, NIPBL, ARID4B, ITSN2, PHF3, JMJD1C, TUT7, GOLGA4, TPR, MORC3, BOD1L1, ROCK1, CHD9, ATRX, PHIP, TGS1, MAP3K2,
ZNF654, RIF1, KDM5A, EEA1, RLF, ZNF292, LTN1, BRD10, SMC5, APC, BCLAF1, DNAJB14, PIBF1, JMY, RANBP2, FHIP2A, SLMAP, MKLN1, PIKFYVE, APPL1, SLK, SETX, KDM6A, BBX, OSBPL8,
ZFX, RASA2, TOPORS, ZNF148, TRAPPC8, FNDC3A, AKAP9, DENND4C, CREBRF, RFC1, ROCK2, RESF1, FNIP1, PPIL4, PPP4R2, SENP6, CASP8AP2, ERCC6L2, ZMYM5, DHX29, RAPGEF2, DMXL1, AFF4, CCDC186, SETD2,
BLTP3B, RP11-449H3.3, XRN1, KIF5B, RAD50, ZBTB1, TTC3, PIK3C2A, AC026348.1, ZNF281, TBC1D23, PJA2, RLIM, UBR2, KMT2E, CNTRL, PRP4K, ZNF451, CCSER2, RGPD8, RICTOR, SECISBP2L, CPEB4, MARCHF7, ANKRD12,
CEP290, ARHGAP5, ANKRD26, UBR3, EIF2AK3, USP9X, DOP1A, PBRM1, WDR47, TENT2, CDC40, ZNF267, BAZ2B, OTUD4, PKN2, DENND4A, ATP11B, AHI1, CSPP1, VCPIP1, UFL1, KIF27, CLIP1, FCHO2, WASHC4,
KLHL28, ATF2, BACH1, ERBIN, SOS2, RBM27, STXBP5, BAZ1A, PRPF40A, ATAD2B, UBR1, ASH1L, NEMF, MIB1, OFD1, ZFYVE16, BLTP1, ATR, CREB1, SLTM, PHF20L1, INO80D, IQGAP1, AP3B1, RNPC3,
ARID4A, FBXW7, DHX36, ZNF518A, ANKHD1, PPP1R12A, VPS13C, ZNF800, EPS15, ZNF91, MED23, ZBED6, ZNF236, CHD2, NEK1, RBM41, ZNF484, RO60, SRFBP1, REV1, PTPN4, AFTPH, U2SURP, BRWD3, SERINC1,
ZNF33A, TNKS, RNF19A, TTC3P1, SMCHD1, KLHL24, SEC24A, SLC25A36, UTP14C, AKAP11, RUFY2, PCM1, TCF12, ZFR, DDX3X, USP25, ANKRD36, HAPSTR1, CSNK1G3, EDEM3, BTAF1, AASDH, DYNC2H1, WRN, ARHGAP12,
WAPL, MAGI3, SMC6, USO1, ZC3H6, FAM13B, USP34, NOL8, DNAJC3, ZNF12, SNX14, CCNT2, CCNT1, ICE1, NPAT, HEATR5B, SPTY2D1, LARP1B, PRRC2C, BIRC6, KIDINS220, NCOR1, TIPARP, SMARCA5, FEM1B,
KLHL15, XIAP, DPP8, RAB3GAP2, SF3B1, NBAS, TANK, ASCC3, SYNE2, CH17-472G23.4, USP38, ZNF441, ANKRD17, MGA, ATF7IP, SLC35F5, LATS1, FBXO38, TASOR, HELZ, LRIF1, RNF169, DNAJC13, UTRN, MACO1,
RYBP, PCF11, PIK3CA, ZBTB24, AHCTF1, TAB2, UBN2, JAK2, MIS18BP1, IFT74, USP15, MAN1A2, PANK3, PHACTR2, ARID2, TRIP12, SMAD5, AQR, SPAG9, ZNF460, CCDC150P1, PDS5B, ZNF510, HBP1, FOXN2,
TAX1BP1, SKIC3, ZBTB41, SAMD8, ZNF184, DIAPH2, DICER1, RAB11FIP2, HIPK3, FEM1C, OSBPL11, SREK1, KIAA0232, FRYL, ZBTB33, NCOA1, RP11-475E11.2, WDFY1, NRIP1, RPL5P4, PIAS1, PGM3, SCAPER, GAPVD1, LNPEP
